Organism: Drosophila melanogaster
Source: Alliance of Genome Resources curated wild-type expression

Genes expressed here (2):
- Obp19d (Odorant-binding protein 19d): (adult stage, immunohistochemistry) PMID:11754509
- Orco (Odorant receptor co-receptor): (adult stage, in situ reporter) PMID:15084278

Further genes annotated to more specific terms (8):
- Or85e (Odorant receptor 85e)
- Or71a (Odorant receptor 71a)
- Or59c (Odorant receptor 59c)
- Or33c (Odorant receptor 33c)
- Or42a (Odorant receptor 42a)
- pdm3 (pou domain motif 3)
- Or85d (Odorant receptor 85d)
- Or46a (Odorant receptor 46a)

Structure: maxillary palp basiconic sensillum
Olfactory basiconic sensillum of the maxillary palp. The surface of the sensillum is perforated by numerous pores, arranged along a complicated pattern of branched lines, connecting to a lymph space innervated by branched dendrites from two ORNs. These sensilla are located predominantly on the distal half of the dorsal surface and the lateral edge of each maxillary palp.
Identifier: FBbt:00004159
Synonyms: maxillary palp sensillum basiconicum; pb
Parent terms: is a maxillary palp sense organ; is a olfactory sensory organ; is a basiconic sensillum; is a adult head sensillum
Child terms with annotated genes: maxillary palp basiconic sensillum pb3 (3); maxillary palp basiconic sensillum pb2 (4); maxillary palp basiconic sensillum pb1 (4)
